Organism: Homo sapiens
Source: ENCORI (starBase), predicted sites supported by Argonaute CLIP-seq

Targets (1448):
PPM1L, CDCA3, FOXA1, AGO1, UNKL, CAPRIN2, ARHGAP5, RNF141, CHCHD7, PTBP1, PCDH18, SP1, LPGAT1, PTPRJ, PRR11, PAIP2B, NCAM1, TDRP, STK38L, ZNF420, ZNF620, TSPAN13, CAV2, GNG4, TFPI2,
ADAMTS9, DUSP3, DCK, CACNA2D1, FAABTP, TFPI, RSPRY1, UBA52, CBL, POU2F1, TAOK1, FLNA, ACTG1, TRIR, PODXL, PAFAH1B1, IFRD1, ZBED4, ATP2B1, FAM3A, FAM168B, FYRD1, VPS28, LAMA4, MAPK9,
TRIM35, OVCA2, NUS1, ZBTB39, PRKAR1A, PHF21A, PTPRS, CABP7, PER1, RALGAPA2, AC000093.1, FOXJ3, UBXN4, MSN, TTC19, FURIN, CDC14B, WDR89, HSBP1, PVR, PRKAA1, RHOB, IGF2, ENSA, PDZD8,
SSU72, SNCA, UBE2J2, TGFBR2, MBNL1, ZNF141, PIP5K1A, YPEL5, PEX13, PFDN5, GGCT, ATP6AP1, FANCA, RUSC1, SHPRH, KMT2C, PLIN5, MED24, VAMP7, BEND7, ZNF578, ZFYVE26, GRIN3A, AACS, ISCU,
KCNC4, TCERG1, WBP1L, PIM2, FGD4, QSOX2, RICTOR, PSMD1, GGA2, ETNK2, PNMA8A, NAP1L1, SUZ12, SLC35D4, FAM220A, GPC4, PSMA3, KIF3B, CCT6A, GMFB, RMI2, GDF11, HEMK1, TNPO2, DENR,
NFIL3, HNRNPD, SMIM3, E2F1, AC026464.3, PHLDA1, CD164, PPP6R3, ATXN7L3, PLEKHA1, MAP1B, GMPR2, ZKSCAN8, ARF3, YOD1, TAC1, GHITM, ADAM10, CCNJL, HIPK2, BCOR, TEX261, ZNF783, MMRN1, SUMO3,
SNX17, RIMKLB, HEG1, ALPK3, ENAH, SELENOI, PDCD6, MPZL1, TXNDC12, SNRK, SUSD6, IMPA1, OTULIN, ITGB5, NBR1, SEPTIN10, NCBP2, TUFM, KCTD3, C1QB, ABCC3, PAK2, UBE2N, ZMYM3, SUN1,
NUP153, ADAMTS5, EXOSC9, ZMYND11, RXYLT1, CD83, FBXO31, NKIRAS2, IDS, HNRNPU, SLC46A1, PPP2R2C, MRGBP, C1orf35, IMMT, LBR, CORO1C, ANP32E, MAFG, COPS5, ELOVL4, PACS1, TMED7, ADRB1, PEG10,
RBSN, SCRN1, SEMA4D, PEF1, NR2F2, SGMS1, SLAIN2, POLL, UBXN2B, ASH1L, RFLNB, AP001931.2, RBM12, MGRN1, SETD7, KCND2, GTF3C4, ADPGK, ZBTB5, CCSER2, CRYM, RALBP1, FBXO11, RGL1, PYGO2,
ATP1A2, GLO1, TPMT, TYW3, EGR1, BRCA1, SV2A, KLHL28, PGM2L1, METTL8, ABHD5, DPY19L4, PLEKHH1, ATP2B4, FLCN, GCG, LNPEP, ZBTB40, ASB1, AP3D1, REEP4, MDH2, NOL4, ZNF236, TRIM25,
GPT2, DUT, UBE2W, PITPNM3, ZC3HAV1, ARK2N, ZNF561, KLHL7, FBXO28, HIGD1A, ADA2, ARHGAP29, AK4, TFRC, MRPL27, RBBP5, CLDN12, SLC7A2, RBM38, DST, EIF2S1, TRIT1, MSH6, RHOA, VAMP3,
RAN, ZBTB18, ZNF48, PDPK1, TARS1, UNC13B, ZNF217, UGCG, SERTAD4, MRTFB, MIEF1, TLK1, TNPO1, TIMP3, FOXK1, SEPTIN5, PABIR2, SNX2, ZNF430, PPP3R1, C12orf76, SUGT1, PHC3, CCDC71L, DYNC2LI1,
TOMM20, CAPZA1, NR2C2, LAMP1, COPB1, CALD1, TIPE1, PRDM10, RGS5, ADIPOR2, KIAA0408, ZBTB44, HABP4, DLAT, ZNF81, RP2, RPS6KB1, RAD9A, PEX26, GLRX5, PCCB, SIKE1, TAOK3, TXLNG, SET,
PALM2AKAP2, IGFBP1, TRMU, SLC6A8, NF2, RAB3D, PEBP1, AC013477.1, DDX52, BNIP3, DFFA, DNM1L, MMUT, TNFRSF21, PANK2, TMEM222, HIP1R, GOLM1, MAPK1, PRKCD, RAB22A, IST1, ERI1, ARL8B, HEATR5B,
JARID2, CAPN7, ACVR2B, HEATR5A, MCM2, ITGAV, CDK5R1, C6orf120, CAST, SYNM, AKT1, SACS, CEMIP, SLC39A14, NR1D2, TIMM23B-AGAP6, LAMP2, TTC21B, RAB6A, DKC1, MED8, RSRC2, GALNT2, INO80D, ALKBH5,
DENND4C, TACC1, E2F7, MAP4, CYB5B, ABCF3, ENDOG, ETS1, MARCHF5, SLC4A7, RUBCN, FHIP2A, AC021087.5, MED16, ASCC3, HERC4, SLC44A1, PEDS1, CDK6, RIF1, RBM5, ETF1, FAM91A1, TRIM68, IL24,
BCKDK, ONECUT2, OTUB1, CDIPT, ZBTB34, MTRF1L, CEBPZOS, ITPR1, KLF10, AL139011.2, CHKA, SRSF1, RPL15, FOXO3, ZDBF2, MOB1B, CDKN1B, WDR36, ANKRD12, SPRED2, AEN, VPS36, NT5C3B, MTX3, SLC6A17,
SEL1L, PLCL1, IGF1R, BTBD3, ZBTB1, LASP1, DCUN1D4, CHST12, CHD2, ITSN2, AFF4, NDRG1, ZNF766, LMO7, AKAP1, ARHGAP21, ZNF573, SPOCK2, TCF4, HEATR3, LRRC57, ADAM19, CPD, ARMC1, CLDN1,
CPT1B, CHKB-CPT1B, SRRM4, PTPN1, IRAK1, TERF2, ZHX3, CLINT1, MAPK13, SNN, RPL36A-HNRNPH2, DPP6, SERP1, GOLM2, HNRNPK, NHSL3, ZNF264, TOM1L1, ELF4, KCNK5, PIP5K1C, ANK2, YES1, ZNF451, SIK2,
PRKCSH, ORMDL1, CMTM4, AC011498.4, TRAK2, ANP32B, ECI2, PIANP, ACSL3, CDC25A, MNT, ATP5MJ, LATS1, GABRA4, HECA, SUMO1, MDM4, FNDC3B, COA1, ZNF207, TPD52L2, EEIG1, RFX1, PHC2, CASP7,
CNIH4, UBR3, NFS1, TP53RK, RBM4, CBR1, TECPR1, CASP3, ARSJ, OSBPL8, NET1, PKP3, ABI2, BRWD1, PTGFRN, KRABD5, SYNCRIP, PMAIP1, GNA12, STOM, PLBD2, DNM1, RCN2, GATAD2B, GNS,
SUMF2, CTNND1, EDEM3, ATP6V0E1, TMEM200B, SERPINE1, RDX, PNO1, ATOSB, EIF6, CSDE1, TSN, RANBP6, ESYT1, SAMD8, STAM, SMARCD2, ATPAF1, RTF1, COASY, ATXN7, TMX4, SEMA6A, SPIDR, MTPN,
CBFB, HIF1AN, UBE3C, PLEK, C6orf89, MRFAP1L1, ZNF462, ABCG1, DLC1, CRAMP1, SPRY4, CYP26B1, PTPN9, TSR2, HPGD, ARL6IP1, PARD6B, CPSF2, MTMR9, ASAH1, ZNF331, GUSB, UNC119B, SLC38A2, RAB17,
PALS1, IGF2R, NOLC1, SH3BP4, TMPPE, SH3BGRL, SPIN1, CNP, CCR7, TMEM87B, SLC5A3, BEND3, LYRM7, SUN2, RBM47, TK1, ATG16L1, IDH3B, DUS2, P3H2, ATF7IP, LIFR, RRP1B, AMMECR1, ZNF780B,
ACTR8, MCL1, CEMIP2, PDE4D, MAML1, RLIM, HS2ST1, VPS37B, LACTB2, CLK4, UCK2, POFUT1, CPS1, WDR26, C1orf52, CXADR, ADNP, TMEM9B, CSF1, AMPD3, EXD2, TTC14, ZNF181, TENT5A, MMP14,
AFDN, THUMPD1, FBXW7, PRKAA2, SMCR8, EPB41L3, DCBLD2, MED15, MAMLD1, MYRF, PBRM1, TMEM259, MREG, TIMP2, MED1, DENND6A, DLG3, PC, PRRC1, PPFIBP1, NLK, MFAP3L, SF3B1, CAND1, MED12L,
UBXN7, FCER2, ZCCHC24, MSANTD4, SDC4, CREBZF, B4GALT3, ZC2HC1A, TNKS2, CCNG2, NTRK3, TIMM23B, ADGRL3, ADAMTS1, PPFIA3, KREMEN1, SDHC, PREX1, TATDN2, ZNF655, ANKRD11, RAB21, SRFBP1, RTN4RL2, AC068946.2,
CMBL, SLC26A2, PNPO, ZNF189, UNG, ZNF395, AMD1, CYP4V2, GRIN2A, FAM199X, TTL, PHPT1, ZZZ3, GGA1, PDGFC, IL1R1, ILF2, ATP2A2, BRMS1L, AC005192.1, ATP6V0E2, GNB4, PIGC, CSNK1E, HADHA,
TMBIM6, ZCCHC14, BMPR2, EI24, STARD4, SLC39A10, SNX22, IKZF2, CNST, FBXO21, TNFSF10, RNF185, PIP5K1B, CIAPIN1, TRMT13, SLC17A5, DMXL2, CHST3, PTPRB, NCOA7, RASAL2, TMEM43, RFWD3, TMED10, RPRD1A,
NT5DC3, SFXN1, NPNT, H2AZ2, TTPAL, SLC20A2, EFEMP1, SAV1, SNRNP48, CAPZA2, TNFAIP8, EIF5A, CTBP1, STK4, ANKRD52, ZNF507, HAX1, CARHSP1, CSNK1A1, FGF12, FIRRM, ZDHHC22, SSR3, NAGA, KLF12,
TXNRD1, TRMT2A, INSR, SLK, CDC73, BLOC1S6, AL445685.3, ACADM, SFPQ, HNRNPH2, ZNF24, MAP2K1, ZCCHC3, KDM5B, ARHGEF12, ZNF460, C1S, ADARB1, AKAP13, U2SURP, B4GALT7, ARL4C, MRFAP1, PRKD3, PGAP6,
MYNN, SERPINB9, YWHAB, HBS1L, H2AZ1, MLEC, KCTD10, PARP14, PRKACB, TGOLN2, ATG101, TSLIG3B, ZNF714, TSPAN14, NPEPPS, MOCS2, TRAPPC14, DHCR7, PDXK, CHGA, SYN1, AC018523.2, ATXN3, MAFK, EDNRA,
PINK1, PGBD5, TMUB1, LCORL, PPIG, RELCH, SPRY2, XPO7, CANT1, ATP6V1A, MANEAL, IER3IP1, SMYD5, JAG1, NAB1, PTCD3, JAGN1, SEPTIN11, AL049844.1, NNT, EAF1, CLASP2, ZCCHC2, TNPO3, SRC,
HINT1, DDRGK1, NTRK2, FOXN3, NOVA2, FGF2, CD48, ERMP1, PLXNA1, ADAR, DENND5B, DR1, CTNNA1, ELK1, PTAR1, SLC7A11, CNNM1, BANF1, COX6B1, GOLGA7, PIGO, XRRA1, PDPN, PPP1R13B, LTAP1,
CALM3, ELOVL7, LOXL2, ZFHX2, TUBA1B, AUTS2, FAM234B, IFIT2, YME1L1, HMGA1, ARF6, NAT16, ADRA2A, ORMDL3, AKIRIN1, RAPGEF2, SAMD4B, SEC22C, KHSRP, TM9SF4, PGGT1B, NR3C1, LIMA1, MBD1, MFN2,
CD2AP, DPH1, ZSCAN29, LZTS3, RFK, FAT1, RORA, COL1A2, SCARB2, EIF4G2, DIS3L, PPARA, CALU, MEF2A, CTSZ, GLS, HSPA5, DCLK1, ARHGAP23, RNF139, GPAM, OSBP, ZBTB43, TMEM98, NCOA3,
PTK2, FMNL2, MEGF9, VPS26C, PAPOLA, NBEA, TMSB4X, APOBEC3C, MTR, POLR1A, GPR107, RPUSD1, BIRC2, EIF5, AP2A1, PGP, CDK16, MAZ, APTX, GNE, SECISBP2, RHOF, ALS2, CCDC71, KLF4,
TUBGCP6, NR4A3, GAS7, GATD1, YTHDF3, KRR1, PCSK6, COL1A1, CCNT1, MON2, PPIF, SLC11A2, AK3, ARPC1A, SCD, SLC3A2, MED13L, NEMP1, STRN3, TMEM127, E2F2, PTP4A1, PPP2CA, TSHZ1, KIF14,
PRRC2C, SZRD1, ZNF275, FOXJ2, YIPF4, ZNF770, DDX51, MTCL2, SMG1, HYOU1, SPOPL, BACH1, DPP3, MIGA2, TES, HTD2, PMEPA1, MT3, SHC1, POLR2D, OTUD6B, MAP1A, CYB561A3, IGFBP5, SKA2,
TMEM63A, MTREX, SSTR1, DOCK9, CTDSP1, SELENOH, ZNF516, HIPK3, POLM, SLC1A4, XPO1, DCAF8, MANEA, PKP4, TARDBP, CERS6, CAVIN1, CHIC2, CBX1, ARMCX3, TMED5, STXBP1, WIPI2, MEF2D, KMT2D,
RPP14, RPL32, BCL2L2, RYK, PSMB7, KNOP1, HRK, WNT5A, THAP12, LGR4, IDI1, PRKCB, GTF2H3, MAPK10, CEP55, ANTXR1, KBTBD6, UFM1, KIDINS220, GRPEL1, SLC12A9, ADNP2, CERK, SLC1A3, AC022384.1,
GNAI1, CCDC85C, USP10, RUNX1T1, UHMK1, MAP2, PUM2, DAG1, PPP1CC, TGIF2, FAM135A, MRPL19, TXNDC5, LRRC4, APOLD1, SLC37A3, VEZT, FAM110B, PSMC6, ZFHX3, ZDHHC17, LTB4R2, CHEK1, PPM1F, IER5,
ZSCAN25, GUF1, ASPH, SULT4A1, PNKD, TFDP1, RNF144A, HAPSTR1, KAT6A, NEDD1, CHST1, ZNF107, COTL1, LEPROTL1, RNF167, TSPYL4, HNRNPC, AL135905.2, RDH11, TENT4A, TOX4, VPS4A, KCMF1, KIF3A, ATP5F1A,
WASF2, TMEM182, SOCS5, CLNS1A, RAC1, NEK9, PCNX4, INSIG1, TLN1, LARP1, N4BP1, MFSD12, PRKAR2A, ELP2, PIK3C2A, CREB3L2, PTCH1, DYNLL2, CHUK, RBM14, CD70, NRF1, RCAN2, RBAK, ZBTB7A,
TMOD3, PIM3, KCTD20, USP22, TUBA1C, ZNF598, ARHGAP18, METTL13, GLI3, CDC42EP3, IDH2, SH3TC1, RCOR1, CLIC4, ARPC4, SLC38A1, CCND1, ZNF562, ZFAND5, FAM234A, AL096711.2, SLC8A1, BUD23, RBM3, MGAT4A,
IGFBP3, ESRP1, STC2, ARL10, TTLL7, BRI3BP, PIP4K2B, PTOV1, PRDM1, YY1, FZD5, ACTR1A, ZNF740, CBX3, COX8A, POLR1B, AMFR, REPIN1, STARD3NL, DCTN4, FIGNL1, EBF3, GNAZ, KPNA6, SRSF4,
ATG9A, SEC61G, RPA1, CREBBP, MAPK8, WDR37, ERLEC1, BRD3, FRMD4A, KDM2A, TFDP2, FAR1, MTMR4, SYAP1, UBFD1, FBXO41, CPE, TM9SF3, MKRN1, WSB1, CCND2, TUBA1A, COMMD6, MOBP, CNNM4,
SMARCD1, MORF4L2, MND1, ADCY6, LAMTOR4, CCDC117, SMARCAD1, FOXK2, REV3L, RPL28, TPRG1L, MAP4K4, ARHGAP17, STK38, PITPNB, ATP6AP2, GOT2, NUDT21, CD55, CABLES1, ARIH1, DDAH1, NFYA, DVL3, DMTF1,
HDAC2, APH1A, BLOC1S5-TXNDC5, ZNF292, GNPNAT1, PSME3, CEACAM19, RARA, ARID5B, PLIN3, RPS23, PTPN13, BLTP3B, EZH1, DDHD2, C2CD5, TNRC6B, TNRC6A, BCL7A, BZW1, SMG7, CCDC86, PSAP, BABAM1, ZNF322,
SEMA4C, GLUL, GABPB2, NRP1, PLEKHA5, PNRC2, LGALS8, VHL, GLCE, FKBP1A, PTPDC1, UBP1, PRRX1, NDUFS1, GPNMB, RNF38, NKX2-2, POP5, ASXL1, PSME4, FAM20B, USP6NL, EPB41, LEMD3, CNEP1R1,
PHACTR2, CD109, CYCS, UBE2L3, FRMD6, DLD, SLC25A44, CKS1B, PLLP, ST3GAL6, AC015813.2, PTTG1IP, TULP4, MRPL49, NAP1L4, AGO4, GOLGB1, EIF1AD, KCNMA1, MIER3, KCTD16, MUL1, JUP, PANX1, EPN1,
TBL1X, STK40, UBR2, ANKRD1, NPTXR, PHF6, ZC3H12C, UBE2K, LFNG, TMF1, CNBP, CDYL, TRIM3, RPN2, LRATD2, ZNF639, ERLIN2, MIB1, UBE2R2, AXIN2, PRPF39, EIF2AK2, LIMS1, ARPP19, TP53BP1,
DICER1, IRF2BP2, SEPTIN3, PGK1, EEF1AKMT2, SLC38A11, AFF1, PUDP, PLEKHA3, HPCAL1, WDR43, SFT2D1, PANK3, STEAP2, RAB14, NTN4, AP001931.1, SPDL1, SKI, HOXA3, AC010463.1, BACE1, SYDE1, HSPA12A, RMDN3,
PROSER1, PREPL, CDC42SE1, GM2A, MTMR14, GRIK2, RAB23, YWHAG, OSBPL1A, SRSF7, ZMYM2, ALMS1, TET3, GXYLT1, ADAMTS4, HMGCR, POLR3F, QKI, USP9X, AGO2, EDEM1, ITGB8, ASB6, SPAG9, LRPAP1,
ATP2A3, AL121753.1, G3BP1, SPARC, ABHD2, MRO, TRAM2, ZRANB2, SH3PXD2A, MEX3C, COL12A1, HNRNPF, EIF4A2, RALA, USO1, AK2, MTF1, PRDM2, AKAP9, GRHL2, PCGF3, SS18, NDST1, FAM8A1, SLC35E1,
SMIM29, NETO2, NDRG4, DDI2, GABRG2, MTA1, DNASE2, MIMS1, MYO1E, HIPK1, GFPT1, SLC9A1, CA2, RPL29, AC132217.2, UBE2Q1, GOPC, TFAP2A, DGKQ, NAA50, GAB2, MAPK8IP3, CNOT6L, PHLPP2, TPD52,
UBN2, ANKRD54, RFC1, CYP51A1, FYCO1, SEMA7A, SMAD7, DBNL, MYH9, ELAVL1, MYCN, C2orf68, UBE2H, SOCS4, TMEM33, AASDHPPT, CALM1, NRAS, ATAD3A, DUSP1, MTCH1, KIFC2, ADO, ING5, TBL1XR1,
ZNF546, FADS1, RC3H1, UCHL1, GARS1, G3BP2, AP3S2, CDR2L, PDS5B, DNAJC10, PPCS, AC244197.3, NFYB, TBC1D22A, MAPK7, C5orf24, SERPINA1, LDLRAD4, FGFR1OP2, IQSEC2, UBE3A, ZNF106, TTC7A

microRNA: hsa-miR-197-3p
